Organism: Schizosaccharomyces pombe
Source: PomBase single-locus phenotype annotations

Genes whose perturbation gives this phenotype (11):
- atg43 (mitophagy receptor Atg43): atg43-1 (partial_nucleotide_deletion, Not assayed or wild type, Western blot assay) PMID:33138913
- atg44 (mitofissin Atg44): atg44delta (deletion, Western blot assay) PMID:37192628
- epr1 (ATPase co-chaperone protein): epr1delta (deletion, microscopy) PMID:37553386
- lem2 (LEM domain nuclear inner membrane protein Heh1/Lem2): lem2+ (wild_type, Overexpression, Western blot assay) PMID:41917004
- lnp1 (protein lunapark): lnp1delta (deletion, Western blot assay) PMID:37191320
- rtn1 (reticulon Rtn1): rtn1delta (deletion, Western blot assay) PMID:37191320
- sey1 (GTP-binding protein Sey1): sey1delta (deletion, Western blot assay) PMID:37191320
- SPOM_SPCC70.04C (uncharacterized protein): npr1delta (deletion, Western blot assay) PMID:41917004
- tom70 (TOM complex subunit Tom70): tom70delta (deletion, Western blot assay) PMID:33138913
- tts1 (tetra-spanning protein 1): tts1delta (deletion, Western blot assay) PMID:37191320
- yop1 (ER membrane protein DP1/Yop1): yop1delta (deletion, Western blot assay) PMID:37191320

Phenotype: normal reticulophagy during nitrogen starvation
A cellular process phenotype in which autophagic degradation of the endoplasmic reticulum is normal (i.e. indistinguishable from wild type) when the cell is subject to nitrogen starvation.
Identifier: FYPO:0007448
Synonyms: normal endoplasmic reticulum autophagy during nitrogen starvation; normal ER autophagy during nitrogen starvation; normal ER-phagy during nitrogen starvation; normal reticulophagy during nitrogen depletion; normal reticulophagy during nitrogen deprivation
Parent terms: is a normal cellular process; is a abnormal reticulophagy
